Set: MP_ABNORMAL_LYMPHOCYTE_ANERGY
Species: Mus musculus
Database: MSigDB 2026.2.Mm, Mammalian Phenotype Ontology
Description: anomaly in the process of establishing a state of functional inactivation of self-reactive lymphocytes
Exact source: MP:0005004

Members (7):
Btla, Cd22, Cd5, Dtx1, Dgka, Rnf128, Dgkz
